Disease: adult spinal muscular atrophy
Species: Danio rerio
Database: Alliance of Genome Resources disease annotations
Description: A spinal muscular atrophy that is characterized by progressive muscular weakness and motor disability that typically presents in the third decade of life and has material basis in mutations in the SMN1 or SMN2 genes that are required for the survival of motor neurons.
Identifier: DOID:0050529
Synonyms: SMA4; spinal muscular atrophy 4; spinal muscular atrophy, adult form; spinal muscular atrophy, proximal, adult, autosomal recessive; spinal muscular atrophy, type IV
Parent terms: is a autosomal recessive disease; is a spinal muscular atrophy
Evidence codes: IEA electronic annotation

Associated genes (1):
- smn1 (survival of motor neuron 1, telomeric): implicated via orthology, IEA based on SMN1 (Hsa)
